# morphogenesis of a polarized epithelium

Organism: Caenorhabditis elegans
Source: Gene Ontology annotations
Aspect: biological process
Evidence codes: IMP mutant phenotype

The morphogenetic process in which the anatomical structures of a polarized epithelium are generated and organized. A polarized epithelium is an epithelium where the epithelial sheet is oriented with respect to the planar axis.

Genes annotated directly (1):
- exc-9 (Cysteine-rich protein 1): involved in, IMP PMID:18384766

Further genes annotated to more specific terms (2):
- cdh-1 (Cadherin domain-containing protein)
- vang-1 (Vang-like protein)

Identifier: GO:0001738
Synonyms: epithelial polarization
Parent terms: is a morphogenesis of an epithelium
Child terms with annotated genes: establishment of planar polarity (2)
